Disease: Glanzmann thrombasthenia 1
Species: Danio rerio
Database: Alliance of Genome Resources disease annotations
Description: A blood coagulation disease characterized by autosomal recessive inheritance of failure of platelet aggregation and absent or diminished clot retraction that has material basis in mutation in the ITGA2B or ITGB3 genes on chromosome 17q21.32.
Identifier: DOID:2219
Synonyms: BDPLT2; deficiency of GP 2b 3a complex; Glanzmann's thrombasthenia; Glanzmann thrombasthenia; Glanzmann Thrombasthenia, Type A; Glycoprotein Complex IIb IIIa, Deficiency Of
Parent terms: is a blood platelet disease; is a Inherited Blood Coagulation Disease
Evidence codes: IEA electronic annotation

Associated genes (5):
- itga2.2 (integrin subunit alpha 2, tandem duplicate 2): implicated via orthology, IEA based on ITGA2 (Hsa)
- itga2.3 (integrin, alpha 2 (CD49B, alpha 2 subunit of VLA-2 receptor), tandem duplicate 3): implicated via orthology, IEA based on ITGA2 (Hsa)
- itga2b (integrin subunit alpha 2b): implicated via orthology, IEA based on ITGA2B (Hsa)
- itgb3a (integrin subunit beta 3a): implicated via orthology, IEA based on ITGB3 (Hsa), Itgb3 (Mmu)
- itgb3b (integrin subunit beta 3b): implicated via orthology, IEA based on ITGB3 (Hsa), Itgb3 (Mmu)
